# Fetal retinoid syndrome

Organism: Homo sapiens
Source: Enrichr library Rare Diseases AutoRIF Gene Lists
Set type: genes associated with a disease
Resource: https://amp.pharm.mssm.edu/geneshot/

Genes (49):
- ABCG2 (ATP binding cassette subfamily G member 2 (JR blood group))
- AGA (aspartylglucosaminidase)
- ALDH1A2 (aldehyde dehydrogenase 1 family member A2)
- ANG (angiogenin)
- APCS (amyloid P component, serum)
- CASP8 (caspase 8)
- CCR5 (C-C motif chemokine receptor 5)
- CD38 (CD38 molecule)
- CD4 (CD4 molecule)
- CYP26A1 (cytochrome P450 family 26 subfamily A member 1)
- CYP26B1 (cytochrome P450 family 26 subfamily B member 1)
- CYP2E1 (cytochrome P450 family 2 subfamily E member 1)
- EGF (epidermal growth factor)
- ERF (ETS2 repressor factor)
- ETS1 (ETS proto-oncogene 1, transcription factor)
- ETS2 (ETS proto-oncogene 2, transcription factor)
- F9 (coagulation factor IX)
- FAS (Fas cell surface death receptor)
- GAL (galanin and GMAP prepropeptide)
- GDF15 (growth differentiation factor 15)
- GDNF (glial cell derived neurotrophic factor)
- GFAP (glial fibrillary acidic protein)
- GLA (galactosidase alpha)
- GSK3B (glycogen synthase kinase 3 beta)
- HOXA1 (homeobox A1)
- HOXB1 (homeobox B1)
- INSL4 (insulin like 4)
- KY (kyphoscoliosis peptidase)
- MAL (mal, T cell differentiation protein (MAL blood group))
- MAPK14 (mitogen-activated protein kinase 14)
- MECOM (MDS1 and EVI1 complex locus)
- MPO (myeloperoxidase)
- MSN (moesin)
- MSX2 (msh homeobox 2)
- PIP (prolactin induced protein)
- RARA (retinoic acid receptor alpha)
- RARS1 (arginyl-tRNA synthetase 1)
- RBP4 (retinol binding protein 4)
- RET (ret proto-oncogene)
- RPE (ribulose-5-phosphate-3-epimerase)
- RXRA (retinoid X receptor alpha)
- SHH (sonic hedgehog signaling molecule)
- SLC27A4 (solute carrier family 27 member 4)
- SRI (sorcin)
- TBX1 (T-box transcription factor 1)
- TNF (tumor necrosis factor)
- VDR (vitamin D receptor)
- VIP (vasoactive intestinal peptide)
- WT1 (WT1 transcription factor)
